Organism: Homo sapiens
Source: miEAA, miRWalk Organs mature

microRNAs (12):
hsa-miR-214-3p, hsa-miR-222-3p, hsa-miR-27b-3p, hsa-miR-199a-5p, hsa-miR-1-3p, hsa-miR-221-3p, hsa-miR-98-5p, hsa-miR-26a-5p, hsa-miR-29a-3p, hsa-miR-101-3p, hsa-miR-27a-3p, hsa-miR-206

microRNA set: Muscle Skeletal
